# CEBPA (CCAAT enhancer binding protein alpha)

Organism: Homo sapiens
Source: ChEA3 tissue library, breast
Content: genes co-expressed with the factor in samples of this tissue

Co-expressed genes (300):
GPD1, TRARG1, CIDEC, AGPAT2, ASPNAT, C14orf180, AOC3, KCNIP2, ITGA7, LIPE, TMEM37, PALM, DGAT2, ADIPOQ, HSPB7, HSPB6, GPAM, NPR1, ACVR1C, PFKFB1, BOK, SORBS1, GYG2, SLC7A10, HEPN1,
PLIN4, PNPLA2, RETSAT, AQP7, PKDCC, PLIN1, SEMA3G, SLC29A4, LPL, TNS1, ITIH5, DTX1, ALDH2, GPX3, CNTFR, SLC19A3, ACACB, LEP, AL513122.2, CD300LG, ACADS, MLXIPL, AQP7P1, RDH5, MGLL,
SYNPO, KANK3, CFD, CD36, MRAP, ADRA2A, GDPD5, CIDEA, DEFB132, PLXNA4, SCRN2, PPP1R1A, FZD4, PLAAT5, KLHL31, GPR146, MTARC1, CCDC69, PTPRS, DPT, HSPA12B, PCOLCE2, ADH1B, GPIHBP1, PC,
RBP4, CTIF, ECM2, VWF, PALMD, SCN4A, MOCS1, HSPB2-C11orf52, RASIP1, CDH5, PFKFB3, NATD1, ANGPTL2, ARHGEF15, LRP3, C1QTNF1, MYO1C, LRP1, CCDC3, TNS2, SIK2, PNMA8B, PLPP7, KIF26A, THRSP,
EBF1, VEGFB, ATP1A2, ALDH1L1, TEF, NOTCH4, SNTA1, PTH1R, AC255361.1, RP5-1052I5.2, ROBO4, PDE2A, TNXB, PRRT4, C1orf115, PCDH12, SCN4B, PDZD2, ALPK3, MCAM, TCF15, ARHGEF40, ZNF219, GSN, ECHDC3,
TFE3, LDHD, ABCD2, TEK, STBD1, PLEKHG6, HSPG2, TIE1, RP1-302G2.5, ADGRA2, GIMAP6, C2CD4C, MRAS, LIMS2, CD248, TLN2, PEMT, CTD-2135J3.4, CLDN5, EGFL7, CKMT2, IRX6, RAMP2, ACSS2, BTNL9,
DEPP1, DGAT1, GJA4, DLL4, PDK2, TCN2, PALM2AKAP2, CA4, CLEC14A, EXOC3L1, DIPK2B, AQP1, MEOX1, TESK1, ZCCHC24, EHD2, CYGB, ALAD, CRHBP, GHR, PLAC9, GLYAT, DCHS1, ACOT2, STAT5A,
ABHD15, ZBTB47, CASKIN2, ZNF423, CYB5R3, DOCK6, TBX15, KLB, FBLN2, SLIT3, FHL1, PDZRN3, CPM, ITSN1, SH2D3C, SOX18, FES, COQ8A, LRP5, HSPB2, SCARA5, ENG, ADCY4, RP11-96C23.11, MTURN,
MAOA, ACSM5, TMEM132C, CHRDL1, ADCY6, PLPP1, ABHD14B, PTPRB, CRY2, ADAMTS5, TNN, CBX7, DAAM2, DDR2, SCARF1, THBS4, CLEC3B, TBKBP1, CDO1, CES1, SIDT2, LTBP4, OLFM2, EPAS1, SUN2,
ADGRL1, MAN2A2, LILRB5, SERPINF1, SVEP1, AVPR2, SLC25A1, FAM47E-STBD1, ACVRL1, TNMD, SOCS3, FLT4, ITPK1, BHMT2, G0S2, RAPGEF3, KLHDC8B, AIFM2, WFS1, CSPG4, PPARG, ADGRL4, PRELP, TIMP4, NDN,
EML3, FAM234A, CTDSP1, TRIM8, CRYAB, NOTCH3, PHLDB1, FNDC4, RXRA, MYOM1, STAB1, FBXW4, EPHX1, TMEM129, NLRX1, MAP3K11, PRR5, ACSL1, PSKH1, IGF1, CD34, EPB41L1, RP11-903H12.5, PLXND1, HDAC5,
NOS3, AQP7P2, MXD4, LAMB2, RNPEPL1, TNFSF12, AMOTL2, FMO2, PLEKHO2, PDE3B, WDR81, PDE8B, PACS2, CPED1, ARHGEF17, NUCB1, ADCY5, KCNJ8, PLVAP, LDB2, MRGPRF, ZER1, NAGLU, RASD1, NCKAP5L
